Organism: Mus musculus
Source: Gene Ontology annotations
Aspect: biological process
Evidence codes: IBA biological aspect of ancestor; IDA direct assay; IEA electronic annotation; IMP mutant phenotype; ISO sequence orthology; ISS sequence or structural similarity; TAS traceable author statement

Genes annotated directly (14):
- Bag3 (BCL2-associated athanogene 3): involved in, IEA; ISO
- Daxx (Fas death domain-associated protein): involved in, ISS; ISO
- Derl1 (Der1-like domain family, member 1): acts upstream of or within, IMP PMID:19509052
- Ern1 (endoplasmic reticulum to nucleus signalling 1): involved in, IEA; ISO
- Hsf1 (heat shock factor 1): involved in, ISS; IEA; ISO
- Hspa1a (heat shock protein family A (Hsp70) member 1A): involved in, ISO
- Hspb8 (heat shock protein family B (small) member 8): involved in, IEA; IBA; ISO
- Optn (optineurin): involved in, ISS; IEA; ISO
- Pacrg (PARK2 co-regulated): involved in, TAS PMID:14532270
- Pmp22 (peripheral myelin protein 22): acts upstream of or within, IMP PMID:23847051
- Rhbdd1 (rhomboid domain containing 1): involved in, IDA PMID:22795130; IBA; IEA
- Tm7sf3 (transmembrane 7 superfamily member 3): involved in, IMP PMID:27740623; ISO
- Tmbim6 (transmembrane BAX inhibitor motif containing 6): involved in, IMP PMID:19328063; IBA; IEA; ISO
- Umod (uromodulin): acts upstream of or within, IMP PMID:28437467

Further genes annotated to more specific terms (71):
- Aatf (apoptosis antagonizing transcription factor)
- Abcb10 (ATP-binding cassette, sub-family B member 10)
- Agr2 (anterior gradient 2)
- Akt1 (Akt serine/threonine kinase 1)
- Amfr (autocrine motility factor receptor)
- Asb11 (ankyrin repeat and SOCS box-containing 11)
- Atf3 (activating transcription factor 3)
- Atf4 (activating transcription factor 4)
- Atf6 (activating transcription factor 6)
- Atf6b (activating transcription factor 6 beta)
- Bfar (bifunctional apoptosis regulator)
- Bhlha15 (basic helix-loop-helix family, member a15)
- Casp12 (caspase 12)
- Ccnd1 (cyclin D1)
- Cdk5rap3 (CDK5 regulatory subunit associated protein 3)
- Creb3 (cAMP responsive element binding protein 3)
- Creb3l1 (cAMP responsive element binding protein 3-like 1)
- Cul5 (cullin 5)
- Ddit3 (DNA-damage inducible transcript 3)
- Derl2 (Der1-like domain family, member 2)
- Derl3 (Der1-like domain family, member 3)
- Dnajc10 (DnaJ heat shock protein family (Hsp40) member C10)
- Dnajc3 (DnaJ heat shock protein family (Hsp40) member C3)
- Edem2 (ER degradation enhancer, mannosidase alpha-like 2)
- Edem3 (ER degradation enhancer, mannosidase alpha-like 3)
- Eif2ak2 (eukaryotic translation initiation factor 2-alpha kinase 2)
- Eif2ak3 (eukaryotic translation initiation factor 2 alpha kinase 3)
- Eif2ak4 (eukaryotic translation initiation factor 2 alpha kinase 4)
- Eif2s1 (eukaryotic translation initiation factor 2, subunit 1 alpha)
- Erlec1 (endoplasmic reticulum lectin 1)
- Ermp1 (endoplasmic reticulum metallopeptidase 1)
- Ern2 (endoplasmic reticulum to nucleus signalling 2)
- Ero1a (endoplasmic reticulum oxidoreductase 1 alpha)
- Ero1b (endoplasmic reticulum oxidoreductase 1 beta)
- Herpud1 (homocysteine-inducible, endoplasmic reticulum stress-inducible, ubiquitin-like domain member 1)
- Herpud2 (HERPUD family member 2)
- Hspa5 (heat shock protein family A (Hsp70) member 5)
- Hspd1 (heat shock protein 1 (chaperonin))
- Ifng (interferon gamma)
- Manf (mesencephalic astrocyte-derived neurotrophic factor)
- Nfe2l2 (nuclear factor, erythroid derived 2, like 2)
- Os9 (amplified in osteosarcoma)
- Parp16 (poly (ADP-ribose) polymerase family, member 16)
- Parp6 (poly (ADP-ribose) polymerase family, member 6)
- Parp8 (poly (ADP-ribose) polymerase family, member 8)
- Pdia6 (protein disulfide isomerase associated 6)
- Pias2 (protein inhibitor of activated STAT 2)
- Ppp1r15a (protein phosphatase 1, regulatory subunit 15A)
- Prnp (prion protein)
- Ptpn1 (protein tyrosine phosphatase, non-receptor type 1)
- Qrich1 (glutamine-rich 1)
- Rnf7 (ring finger protein 7)
- Rnf7l (ring finger protein 7 like)
- Rpap2 (RNA polymerase II associated protein 2)
- Rtcb (RNA 2',3'-cyclic phosphate and 5'-OH ligase)
- Selenos (selenoprotein S)
- Serp1 (stress-associated endoplasmic reticulum protein 1)
- Serp2 (stress-associated endoplasmic reticulum protein family member 2)
- Sirt1 (sirtuin 1)
- Stat3 (signal transducer and activator of transcription 3)
- Stc2 (stanniocalcin 2)
- Stub1 (STIP1 homology and U-Box containing protein 1)
- Tbl2 (transducin (beta)-like 2)
- Tmbim4 (transmembrane BAX inhibitor motif containing 4)
- Tmed2 (transmembrane p24 trafficking protein 2)
- Tmtc4 (transmembrane and tetratricopeptide repeat containing 4)
- Vapb (vesicle-associated membrane protein, associated protein B and C)
- Wfs1 (wolframin ER transmembrane glycoprotein)
- Xbp1 (X-box binding protein 1)
- Yod1 (YOD1 deubiquitinase)
- Zbtb8os (zinc finger and BTB domain containing 8 opposite strand)

GO term: cellular response to unfolded protein
Any process that results in a change in state or activity of a cell (in terms of movement, secretion, enzyme production, gene expression, etc.) as a result of an unfolded protein stimulus.
Identifier: GO:0034620
Parent terms: is a response to unfolded protein; is a cellular response to topologically incorrect protein
Child terms with annotated genes: endoplasmic reticulum unfolded protein response (73); mitochondrial unfolded protein response (2)
